Organism: Mus musculus
Source: Alliance of Genome Resources disease annotations
Evidence codes: IEA electronic annotation

Associated genes (11):
- Adm (adrenomedullin): marker via orthology, IEA based on ADM (Hsa)
- Btc (betacellulin, epidermal growth factor family member): marker via orthology, IEA based on BTC (Hsa)
- Cux1 (cut-like homeobox 1): marker via orthology, IEA based on CUX1 (Hsa)
- Cxcl12 (C-X-C motif chemokine ligand 12): marker via orthology, IEA based on CXCL12 (Hsa)
- Ins1 (insulin I): implicated via orthology, IEA based on INS (Hsa)
- Ins2 (insulin II): implicated via orthology, IEA based on INS (Hsa)
- Ncam1 (neural cell adhesion molecule 1): marker via orthology, IEA based on NCAM1 (Hsa)
- Rps15 (ribosomal protein S15): marker via orthology, IEA based on Rps15 (Rno)
- Slc2a2 (solute carrier family 2 (facilitated glucose transporter), member 2): marker via orthology, IEA based on SLC2A2 (Hsa)
- Tgfa (transforming growth factor alpha): marker via orthology, IEA based on TGFA (Hsa)
- Tgfb1 (transforming growth factor, beta 1): marker via orthology, IEA based on TGFB1 (Hsa)

Disease: insulinoma
A pancreatic cystadenoma that is characterized by the overproduction of insulin.
Identifier: DOID:3892
Synonyms: beta-cell adenoma; beta-cell adenomas; beta-cell tumor; insulinomas; insulinoma tumor suppressor gene locus; insulin-producing tumor of islet cells
Parent terms: is a pancreatic cystadenoma; is a Islet Cell Adenoma
